Organism: Homo sapiens
Source: Enrichr library DisGeNET
Set type: genes associated with a disease
Resource: https://www.disgenet.org

Genes (17):
SOD1, ALS2CL, GTF2H1, ALS2, SOS1, PTBP1, KHDRBS1, FUS, NUP62, SPG11, RBMS3, RASGRF1, PNO1, SQSTM1, SETX, DCTN4, SRRM2

Gene set: AMYOTROPHIC LATERAL SCLEROSIS 2, JUVENILE (disorder)
